ATF4 (activating transcription factor 4) (part 2 of 2)
Homo sapiens, UniBind robust binding sites

Method: ChIP-seq peaks with a well-placed motif match, within 1000 bases of a transcription start site; from most of the collection's experiments

Genes with a site, most supported first, continued:
HCG20 ENSG00000222895 ENSG00000204194 SMIM29 SMIM29-AS1 TREML2 TFEB CUL9 ENSG00000220614 AL606923.2 MTO1 SENP6 ENSG00000216324 MIR2113HG SNX3 ENSG00000286562 ENSG00000279498 ENSG00000287044 CD164 AL359711.2 ENSG00000220506 ARG1 TAAR6 TAAR3P CCDC28A
CCDC28A-AS1 ABRACL SF3B5 EPM2A AL023806.1 PPIL4 ENSG00000216621 IPCEF1 ARID1B EZR EZR-AS1 AL627443.3 ENSG00000237987 AL078605.1 MAD1L1 HDAC9 MACC1-OT1 RNU7-143P SNX10 NOD1 ENSG00000250756 ANLN MATCAP2 AC006033.2 ZNF736
VKORC1L1 LOC100996437 ENSG00000225209 AC211476.2 BUD23 DNAJC30 ENSG00000223514 ENSG00000270812 CLDN12 ENSG00000273299 MIR489 MOSPD3 EPHB4 LAMB4 AC018638.7 LOC105375501 AC083880.1 PRSS1 RNU6ATAC40P LOC124901766 GALNT11 ENSG00000214106 FBXO25 ENSG00000253887 FAM167A-AS1
VPS37A CNOT7 FGL1 ADRA1A DCTN6 DCTN6-DT AC026979.3 AP006545.2 AC087362.1 ASNSP4 PPDPFL ENSG00000206144 KRT8P3 GGH ENSG00000253124 AC011632.2 ENSG00000280193 AC011773.1 CA13 ENSG00000258256 RIPK2 PARAIL ENSG00000229182 RPS2P33 YWHAZ
AC012213.4 TRMT10BP1 ENSG00000253434 RNU6-442P HPYR1 SMARCA2 AL450003.1 SAXO1 RRAGA HAUS6 SMU1 AL513165.1 ENSG00000233933 PSAT1 UBQLN1 UBQLN1-AS1 ROR2 ENSG00000236115 TSTD2 NCBP1 AL354726.1 DELEC1 GAPVD1 PIP5KL1 TBC1D13
NUP214 TRAF2 MIR4479 HADHBP1 CLCN4 AC079171.1 GPM6B GEMIN8 ENSG00000275681 PRDX4 AC003659.1 DYNLT3 UBA1 UXT UXT-AS1 GRIPAP1 ARHGEF9 LOC128031833 SLC7A3 XIST PGK1 ENSG00000224523 ENSG00000230478 CPXCR1 RN7SL379P
BTK RPL36A RPL36A-HNRNPH2 MIR1298 KLHL13 XPNPEP2 OR5BH1P LINC00629 RNA5SP515 ATP11C DKC1 LINC01409 ENSG00000291215 SSU72-AS1 PRXL2B ENSG00000289610 AL359881.2 AL928921.1 ENSG00000215785 SBF1P2 ENSG00000231353 ENSG00000275503 ENSG00000227959 SDHB RN7SL304P
UBXN10 ENSG00000284710 KIF17 AL031005.2 RAP1GAP ENSG00000279625 ZBTB40 MIR6127 ELOA-AS1 PITHD1 MIR378F ENSG00000252190 LOC124900433 UBXN11 RPS6KA1 RN7SL165P ENSG00000289554 LOC105376892 RN7SL559P ENSG00000228589 EPB41 AL357500.1 MIR4420 RN7SL371P ENSG00000215900
LCK AGO3 THRAP3 MNMIP1 AL354702.2 MFSD2A ENSG00000290111 SMAP2 AL031985.3 NFYC LOC100128362 AL391730.2 FOXJ3 ZMYND12 PPCS CCDC30 RNU5D-1 RPS8 SNORD46 AL592166.1 SNORD55 ZSWIM5 PRDX1 POMGNT1 TAL1
SPATA6 EPS15-AS1 NRDC CZIB CZIB-DT TMEM59 TMEM61 LOC105378736 NFIA-AS1 DNAJC6 ENSG00000290094 ENSG00000238139 HNRNPCP9 ANKRD13C ANKRD13C-DT ZZZ3 MTND2P30 AL844170.1 ENSG00000223896 RPL5 CCDC18 FNBP1L CSF1 SLC16A4 CYMP-AS1
AL355816.2 ENSG00000232240 TMIGD3 ADORA3 LINC02884 ST7L CAPZA1 HIPK1 HIPK1-AS1 VANGL1 ATP1A1-AS1 AL136376.1 TRIM45 LOC105378930 WARS2 WARS2-AS1 SEC22B ENSG00000223804 ENSG00000290569 LINC00624 RNVU1-2 MIR6077 RNVU1-3 ENSG00000206828 LINC00869
ADAMTSL4 MIR4257 ENSG00000253047 GABPB2 CDC42SE1 VPS72 CGN RPS10P6 ENSG00000234262 S100A14 ILF2 MIR8083 INTS3 DPM3 CLK2 LMNA CRABP2 ARHGEF11 SPTA1 IFI16 AIM2 ATP1A4 RPSAP18 NDUFS2 APOA2
MPZ AL831711.1 FCGR3A FCGR3B FCRLA C1orf226 MAEL AL136984.1 LOC101928565 ATP1B1 SLC19A2 Z99572.1 Z97198.1 LOC646870 SERPINC1 GPR52 ENSG00000234041 ENSG00000231564 SOAT1 ENSG00000289573 ENSG00000289099 IVNS1ABP PTGS2 ENSG00000273129 PLA2G4A
LINC01036 RGS21 RO60 UCHL5 ENSG00000290125 AL358473.1 ENSG00000223396 FMOD LOC124900453 RBBP5 ENSG00000286619 LOC124900428 FCAMR ENSG00000203709 RPL21P28 LINC02608 SNORA16B ENSG00000236292 ENSG00000229016 LYPLAL1 LYPLAL1-DT BPNT1 LOC101927143 WDR26 EPHX1
AL353689.3 NUCKS1P1 ENSG00000224834 ARF1 IBA57 H2BC26 ENSG00000279306 PGBD5 AL360006.1 TOMM20 SNORA14B MTND1P25 WDR64 TUBB8P6 AL591686.1 AL606534.3 LINC01347 ENSG00000289055 CYCSP5 ENSG00000231612 ENSG00000224014 ENSG00000290612 ENSG00000276520 LINC00200 PFKP
AL357833.1 AL513303.1 MANCR ENSG00000287023 ENSG00000291045 RPL26P28 ASB13 ENSG00000238266 GATA3 AL390835.1 USP6NL MIR548AK NUDT5 ENSG00000226209 MEIG1 ENSG00000228547 OLAH ST8SIA6-AS1 STAM ENSG00000235020 NSUN6 AIFM1P1 SPAG6 ARMC3 KIAA1217
ARHGAP21 ENSG00000228667 LINC00836 SELENOOLP MASTL YME1L1 WAC ENSG00000232624 ENSG00000241621 LOC105376478 ENSG00000289898 RPS4XP11 MIR3611 AL117336.1 GJD4 ENSG00000290535 SEPTIN7P9 ENSG00000272319 RNU6-1170P ZNF33B LOC105378268 RNU6-885P LINC01264 RNU6ATAC11P FXYD4
SNORD3J RNU7-193P ENSG00000237389 RPL21P88 ENSG00000224162 ENSG00000277757 CUBNP2 FAM170B-AS1 C10orf71 ENSG00000236208 AL133551.1 DNA2 AL359844.1 DDX21 VPS26A PPA1 ASCC1 ANAPC16 DNAJB12 ENSG00000279502 SYNPO2L-AS1 KCNMA1-AS1 ENSG00000277981 RN7SL284P LINC00858
ATAD1 CFL1P1 RNLS ENSG00000289952 PCGF5 HECTD2 BTAF1 HHEX HELLS ENTPD1-AS1 RRP12 AL355490.2 MORN4 ENTPD7 AL133353.1 SLF2 AL138762.1 MRPL43 TWNK LBX1-AS1 LINC03046 ENSG00000234393 NHLRC2 DCLRE1A SFXN4
TACC2 FAM24B C10orf88B FANK1 MIR202HG MIR202 RNH1 AC131934.1 CD151 SLC67A1 AC131971.1 OR7E12P TSSC2 ENSG00000255522 OR52B4 OR51R1P HBB ENSG00000285498 HBD ENSG00000229988 ENSG00000290652 HBE1 TRIM6 TRIM6-TRIM34 OR2AG2
TUB AC116456.1 WEE1 RN7SKP50 AMPD3 MIR6124 LINC00958 PSMA1 ENSG00000256206 CALCA CALCB SERGEF LDHA TSG101 ENSG00000289499 RNA5SP336 ENSG00000281880 ENSG00000254537 ENSG00000254668 AC044839.2 AC116021.1 LRP4-AS1 ENSG00000271350 ENSG00000290744 RPS4XP13
OR5A2 STX3 TCN1 OOSP4A MS4A3 AP000777.2 NXF1 WDR74 RNU2-2 LGALS12 RTN3 MARK2 AP006333.1 MACROD1 TRPT1 PPP2R5B ENSG00000255200 FAUP4 MALAT1 AP000769.2 PCNX3 BRD9P1 TOP6BL ENSG00000255606 LTO1
FADD ENSG00000255539 ACTE1P AP003498.1 RNF121 XNDC1N XNDC1N-ZNF705EP-ALG1L9P LRRC51 LRTOMT FOLR2 ENSG00000231726 COA4 KCNE3 MIR326 ENSG00000254755 NDUFC2 NDUFC2-KCTD14 MIR708 ENSG00000255051 ENSG00000278953 SESN3 CCDC82 PLS1P1 ALG9 NNMT
MPZL3 AP001267.4 KMT2A DDX6 AP004609.3 HYOU1-AS1 HYOU1 VPS11 LOC124902769 DPAGT1 MCAM TRIM29 AP001977.1 SCN3B OR6M2P ENSG00000290781 VWA5A OR10D3 OR8G2P OR8G1 MSANTD2 MSANTD2-AS1 RPUSD4 SIRAL1 SRPRA
AP003121.1 ENSG00000254842 RNU6ATAC12P LINC02743 SLC6A12 B4GALNT3 AC006205.1 WNK1 ITFG2 ITFG2-AS1 ENSG00000258325 ENSG00000256799 LTBR AC125494.1 COPS7A AC125494.3 ENSG00000288814 CLSTN3 AC018653.3 SLC2A3 ENSG00000256661 LINC02367 AC009533.3 AC009533.4 SUPT16HP1
LMO3 AEBP2 IRAG2 DNAI7 ETFRF1 AC019209.1 BHLHE41 AC022509.3 AC055720.2 SSPN-AS1 ENSG00000255951 CCDC91 AC022364.1 SINHCAF FLJ13224 AMN1 AMN1-AS1 CPNE8 ENSG00000257718 ENSG00000270718 ENSG00000286576 PCED1B-AS1 AC008083.2 ENSG00000257906 AC121338.1
VDR AC121338.2 ASB8 ZNF641 AC090115.1 WNT10B RNU6-1093P TMT1A SCN8A KRT3 ITGB7 TARBP2 AC023509.3 ENSG00000258086 AC079313.2 CD63 MMP19 CS ENSG00000257303 HSD17B6 PRIM1 ENSG00000258679 AC026120.3 CDK4 MON2-AS1
KICS2 ENSG00000243024 RASSF3 HELB AC008033.3 ENSG00000241825 MDM2 CPSF6 CCT2 MIR3913-1 MIR3913-2 THAP2 OTOGL AC089998.4 TMTC2 AC091214.1 RPL6P25 GALNT4 ENSG00000270344 ENSG00000258125 ENSG00000256393 USP44 RMST IKBIP ACTR6
CHPT1 AC010205.1 DRAM1 WASHC3 TXNRD1 WSCD2 MIR4496 SSH1 DAO VHRT DTX1 PLBD2 MED13L MIR4472-2 LINC02423 AC004263.2 SIRT4 ENSG00000286586 MPHOSPH9 MTRFR RILPL2 TOMM6P1 AC079949.1 AC079949.2 AC079949.5
ENSG00000279940 POLE MPHOSPH8 EEF1AKMT1 RPL21 ENSG00000234772 ENSG00000275294 RNU6-63P USPL1 HMGB1 ENSG00000215515 N4BP2L1 ENSG00000288767 ELF1 ENSG00000170919 LINC00563 RUBCNL RNU2-6P LINC00562 LPAR6 PHF11 RNY4P9 GUCY1B2 RPS4XP16 DHRS12
ENSG00000231856 ENSG00000279677 MIR759 AL354821.1 RNU6-66P SPRY2 LINC00397 LINC00391 ENSG00000289887 GPR18 BIVM AL162574.1 ABHD13 LIG4 COL4A2-AS1 F7 OR4K5 OR4U1P RPPH1 PNP RNASE12 ENSG00000256081 TRAV12-2 TRAV9-2 TRAV12-3
MRPL52 ACIN1 C14orf119 NGDN IPO4 AL136295.17 MDP1 ENSG00000260669 TGM1 LINC02293 ENSG00000258175 LINC02281 ENSG00000258038 AL133372.2 G2E3-AS1 RPL12P5 DTD2 ENSG00000203546 AL161851.2 SPTSSA CFL2 BAZ1A AL133163.3 GLRX5P3 DOCK11P1
DNAAF2 LOC105370489 GNPNAT1 FERMT2 ENSG00000285774 SAMD4A SOCS4 WDHD1 DAAM1 TRMT5 SLC38A6 ENSG00000258964 RHOJ AL161756.1 MIR4706 LOC107984709 ACTN1 ENSG00000289180 DDX18P1 EXD2 GTF3AP2 RIOX1 RN7SL356P AC007686.3 ENSG00000258668
STON2 AL049775.3 AL157688.1 AL359237.1 AL138478.1 LINC00642 LINC02317 LINC02321 CPSF2 NDUFB1 BTBD7 UNC79 AL122023.1 PRIMA1 AL356017.1 AL133467.2 BDKRB2 ENSG00000258691 BEGAIN SNORD113-3 LOC124903418 SNORD114-6 SNORD114-9 RPL23AP11 EXOC3L4
ENSG00000270705 AL161669.3 ZFYVE21 XRCC3 ATP5MJ CDCA4 RPS20P33 IGHV4-30-2 LOC283683 ENSG00000277755 ENSG00000259425 ENSG00000291163 GOLGA6L2 AC090696.1 ENSG00000271616 ENSG00000291258 MTMR10 OTUD7A NOP10 ENSG00000287973 AQR MEIS2 AC020658.5 GCHFR OIP5-AS1
ENSG00000285920 RPAP1 MIR626 RN7SL487P WDR76 SPG11 TERB2 ENSG00000259342 TRPM7 LOC128092252 TMOD3 PIGBOS1 AC012653.2 SLTM ANXA2 RORA-AS2 HERC1 AC011939.2 RPL9P25 SNAPC5 MIR4512 SNORD16 SNORD18A LINC01169 KIF23
ENSG00000245750 ENSG00000259215 CSK PPCDC MAN2C1 RPL21P116 IL16 ENSG00000259692 CPEB1 ENSG00000260836 WHAMM AC024270.3 UBE2Q2P11 ENSG00000286505 PLIN1 AP3S2 AC106028.2 AC106028.4 ENSG00000291301 ENSG00000259320 LUNAR1 TM2D3 NME4 UBE2I AC120498.9
ENSG00000260051 ENSG00000280062 IFT140 MIR4516 RNPS1 ENSG00000260778 TBC1D24 AC106820.4 PDPK1 PRSS33 ENSG00000279330 MTND1P8 RPS3AP48 AC007220.2 MIR548H2 AC109597.2 MIR193B PDXDC1 AC138932.5 TMC5 AC130456.5 VPS35L UMOD ACSM3 ABCA15P
ENSG00000283421 AC005632.5 SLC68A2P AC016597.2 AC009093.4 MIR4518 ENSG00000289930 AHSP ENSG00000261356 ENSG00000260909 DNAJA2 DNAJA2-DT ENSG00000260450 N4BP1 ENSG00000289119 LOC100130602 SOD1P2 ENSG00000261190 AC009039.1 ENSG00000279427 ENSG00000288801 AC092140.1 CIAPIN1 COQ9 ADGRG3
AC092125.1 AC027682.4 AC020978.3 SLC7A6OS PRMT7 RNA5SP429 LOC100420066 SNORA62 ENSG00000221514 AC116667.1 AC087565.2 ENSG00000279732 ARLNC1 ENSG00000279841 RN7SL134P SLC38A8 ENSG00000270385 ZNF778 ZNF778-DT RNU6-430P ENSG00000200084 LOC124903889 ENSG00000275084 CHRNE ASGR1
ACAP1 WRAP53 TP53 SNORD118 ENSG00000271029 LOC124903916 STX8 MYH2 MYOCD-AS1 UBB AC022596.2 RNU6-767P FLCN ENSG00000264187 MYO15A RN7SL627P MFAP4 ENSG00000291022 MYO18A ENSG00000264538 ENSG00000290928 AC138207.4 MIR4733HG MIR4733 H2BN1
RFFL RDM1 ENSG00000276755 MRPL45 CISD3 PSMB3 MIEN1 THRA RARA RARA-AS1 SMARCE1 KRT17 NKIRAS2 DNAJC7 AC099811.5 ENSG00000267185 HSD17B1P1 ENSG00000267765 MIR6781 AARSD1 VAT1 ETV4 MPP2 TMUB2 ASB16-AS1
SLC25A39 AC002558.2 ENSG00000289599 CBX1 MIR10A ATP5MC1 B4GALNT2P1 SPOP TAC4 ENSG00000262759 SPAG9 ENSG00000261965 TMEM100 SCPEP1 AKAP1 OR4D1 LPO ENSG00000286788 RNF43 RNVU1-34 RN7SL716P MIR4729 CLTC AC091271.1 SCARNA20
USP32 SEPTIN7P12 H3P42 INTS2 AC005828.4 TCAM1P PRR29-AS1 TEX2 ENSG00000270714 LRRC37A3 RNA5SP444 RNA5SP447 BPTF ENSG00000267708 ENSG00000278972 ENSG00000230258 ENSG00000228639 LINC01152 COG1 GPRC5C AC015802.3 MXRA7 RNU6-97P LINC00868 SCARNA16
MIR6516 ENSG00000279572 ENSG00000267676 PGS1 TIMP2 CEP295NL AC100788.1 AC127496.5 AC132872.1 ENSG00000266445 FOXK2 QTGAL ROCK1P1 CLUL1 AC019183.1 AP000919.4 AP005329.2 ENSG00000177337 ENSG00000262001 ZBTB14 LOC124900409 AP005900.1 RPS4XP19 ENSG00000267199 PTPN2
ENSG00000267239 RNMT MIMS1 ENSG00000263829 MIR8057 TRAPPC8 MOCOS COSMOC ENSG00000225253 IER3IP1 ENSG00000267228 RNU6-1131P CTIF LINC01919 TCF4 AC090213.1 RNF152 PIGN RN7SL705P AC090358.1 AC090398.1 CCND3P2 LINC01029 ATP9B BSG
ENSG00000267751 ATP5F1D UQCR11 ENSG00000267059 ENSG00000279653 MKNK2 PLEKHJ1 GADD45B ENSG00000252408 MFSD12 AC005786.2 TBXA2R ZFR2 DAPK3 TMIGD2 TICAM1 RPL36 FUT5 SLC25A23 CRB3 TRIP10 CLEC4GP1 ELAVL1 ENSG00000289255 ENSG00000267741
PPAN PPAN-P2RY11 P2RY11 PDE4A KEAP1 ENSG00000267174 CNN1 ENSG00000214189 ENSG00000290812 MTND2P40 HOOK2 RTBDN MAST1 RAD23A TRMT1 NACC1 CACNA1A YJU2B ENSG00000267147 PKN1 DNAJB1 ENSG00000172148 OR10H3 UCA1 CLEC4OP
HSH2D CIB3 AC008764.7 ENSG00000269419 OCEL1 DDA1 BST2 BISPR AC008761.2 UNC13A FCHO1 ENSG00000273654 PGPEP1 ZNF486 ZNF493 AC123912.2 ERVE-5 AC008507.2 ZNF181 AC020910.5 FXYD3 FAM187B FFAR2 NPHS1 ZNF540
ZNF571 ECH1 AC010605.1 ZFP36 EID2B AC011500.3 AXL AC006213.4 APOE APOC1 GIPR AP2S1 BBC3 C5AR2 ENSG00000278999 DBP SEC1P ENSG00000235555 SLC6A16 PRMT1 TBC1D17 AKT1S1 IZUMO2 KLKP1 ENSG00000228674
AC011473.1 CEACAM18 ENSG00000269130 ENSG00000269388 LINC01530 FPR2 ZNF616 ZNF766 ZNF528 ZNF528-AS1 ZNF677 RNU6-982P HMGN1P32 MYADM TARM1 OSCAR LILRA2 EPS8L1 ENSG00000279063 GALP ZNF773 ZNF274 ERVK3-1 ENSG00000233684 MBOAT2
ENSG00000290023 AC093904.4 NOL10 PDIA6 RNU2-13P RNA5SP85 GREB1 AC068286.1 RAD51AP2 LAPTM4A ENSG00000223734 HS1BP3-IT1 RNA5SP87 PFN4 FAM228B MAPRE3 TCF23 NRBP1 GCKR FNDC4 WDR43 SPAST NLRC4 LINC00486 LINC02613
ARHGEF33 ENSG00000227028 LINC01914 AC008280.3 TSPYL6 RTN4 CCT4 TMEM17 RPS20P9 SPRED2 MXD1 PCYOX1 ANKRD53 ZNF638 ENSG00000271536 POLE4 AC008067.1 GGCX VAMP8 ENSG00000233673 CENPNP1 IGKV3D-11 ENSG00000286156 ENSG00000287362 NCAPH
LOC105373496 TSGA10 LIPT1 ENSG00000273155 RNF149 MIR5696 ENSG00000281162 ENSG00000289167 IL1R2 SLC67A2 TMEM182 ENSG00000231626 AC018802.2 MTLN AC017002.6 PAX8-AS1 PAX8 RALB NIFK UGGT1 ENSG00000289982 POTEE ENSG00000285819 AC097532.2 AC097532.3
RAB3GAP1 ENSG00000228134 ZEB2 ENSG00000279166 TEX41 ENSG00000289488 OR7E28P NOSTRIN MYO3B-AS1 GORASP2 DCAF17 METTL8 CYBRD1 SLC25A12 CHN1 HOXD3 ENSG00000237298 ENSG00000224063 ENSG00000226553 AC133106.1 ENSG00000288866 STAT4-AS1 RNU6-169P PLCL1 RNU6-31P
NIF3L1 PPIL3 CFLAR CASP10 NOP58 LOC729532 NRP2 PIKFYVE MAP2 CXCR1 TUBA4A DNAJB2 SPEG INHA OBSL1 FAM124B MFF SP140L RNU6-451P ENSG00000283202 NPPC MROH2A AC097713.3 LOC101927896 LRRFIP1
ENSG00000233806 AL136531.1 LZTS3 ENSG00000289183 AP5S1 PANK2 AL133396.2 LOC124900464 RNU1-55P FERMT1 TMX4 ENSG00000229766 FLRT3 ZNF133 RPL12P12 RN7SL607P LOC284788 LINC00656 PDRG1 EFCAB8 RALY-AS1 ASIP ENSG00000236456 ITCH ENSG00000289720
GSS TRPC4AP RBM39 ENSG00000289872 PHF20 ENSG00000234274 AL035420.1 NORAD ENSG00000228234 MYBL2 HNF4A-AS1 WFDC6 ENSG00000291238 LOC100131496 AL035106.1 DDX27 RN7SL672P LINC01524 ENSG00000259723 RNU6-929P AL157414.4 GNAS TCFL5 ENSG00000125514 LINC01056
TPD52L2 ENSG00000290226 LINC01667 ABCC13 SAMSN1 SAMSN1-AS1 AP001172.1 ENSG00000226043 ENSG00000218125 SOD1 ENSG00000234509 DNAJC28 LOC124905013 RCAN1 LINC01436 DYRK1A JCADP1 ENSG00000226543 RNU6-859P AP001469.2 ADA2 UFD1-AS1 C22orf39 IGLVV-66 ENSG00000227710
AC245060.5 ENSG00000272779 ZNF70 HPS4 AL020994.1 AL021393.1 THOC5 RNF185 MIR3928 MIR7109 ENSG00000227813 ENSG00000230866 IL2RB PDGFB LOC124905119 GRAP2 TMA7B MIR4766 AL035658.1 RANGAP1 TOB2 ENSG00000289841 SNU13 C22orf46P SLC25A5P1
ENSG00000226989 ENSG00000289160 ENSG00000197182 ENSG00000232897 SYCE3 RPL23AP82 ITPR1 LOC124906209 LOC105376944 THUMPD3-AS1 CPNE9 JAGN1 CRELD1 IQSEC1 UBE2E2 NGLY1 RPEP2 AC007483.1 ENSG00000215034 RN7SL411P LOC124906232 ZNF445 ENSG00000186448 ENSG00000233509 ZDHHC3
ENSG00000226933 CCRL2 CCR5AS QARS1 NICN1 ENSG00000283189 INKA1 RASSF1 RASSF1-AS1 AC096920.1 RAD54L2 ENSG00000280003 UQCC5 SNORD19 ENSG00000252787 ENSG00000280904 NEK4 ITIH4-AS1 FLNB FHIT ILF2P1 AC114401.1 EOGT ARL6IP5 HMGB1P36
ENSG00000270562 RNU7-119P ENSG00000243674 LINC02050 DCBLD2 AC091212.1 TMEM30CP NIT2 SENP7 ENSG00000289629 AC020651.1 ENSG00000241754 BBX RMP64 NEPRO-AS1 GRAMD1C POGLUT1 ENSG00000240774 EAF2 IQCB1 PARP9 HACD2 ENSG00000239523 ENSG00000240622 UMPS
ENSG00000288713 ENSG00000239978 RPN1 NPHP3-AS1 TOPBP1 ENSG00000291042 SRPRB AC080128.2 ENSG00000214289 ENSG00000174715 FOXL2 FOXL2NB TRIM42 XRN1 ATR ENSG00000279320 RNU6-505P TSC22D2 LOC101928105 CLRN1 MBNL1 LOC105374171 AC104472.5 AC084036.1 LINC00880
AC092944.1 AC080013.4 SI LRRC77P AC026353.1 SEC62 FHL1P1 ENSG00000289233 NCEH1 AC108667.2 MIR7977 ENSG00000237978 PIK3CA PIK3CA-DT LOC124900560 KCNMB3 MFN1 GNB4 RPL29P34 DNAJC19 AC084211.1 DCUN1D1 ABCC5-AS1 EIF4G1 DNAJB11
TBCCD1 ENSG00000289971 RPL39L OSTN-AS1 ENSG00000223812 RNU1-20P OPA1 EEF1A1P23 AC117469.1 LSG1 XXYLT1-AS2 RN7SL36P ENSG00000290762 LINC00885 ENSG00000289219 NAA50P2 LOC105374308 AC128709.3 AC024560.4 ENSG00000290937 ZNF876P MAEA OR7E162P S100P ENSG00000279859
ENSG00000282742 ENSG00000245468 SLC2A9 WDR1 RNA5SP155 ENSG00000289865 ENSG00000199420 LAP3 MED28 MED28-DT ENSG00000251516 LOC105374524 SEPSECS ENSG00000281501 SMIM20 ENSG00000261761 SMIM14 SMIM14-DT ENSG00000271278 RHOH AC095057.2 RPL37P14 YIPF7 GNPDA2 SNORA26
SRD5A3-AS1 POLR2B NOA1 CENPC LOC124900175 ENSG00000284695 ENAM-AS1 NPFFR2 ANKRD17 ANKRD17-DT CXCL8 LOC643014 MTHFD2L AC093677.2 RNU2-16P RPL7P17 ANTXR2 COQ2 ENSG00000250546 WDFY3 WDFY3-AS2 FAM13A TIGD2 RN7SKP248 TSPAN5
ADH5 LOC100507053 SLC9B1 ENSG00000249264 GSTCD ENSG00000213522 LEF1 FAM241A ENSG00000250229 ENSG00000291201 FABP2 PPIAP76 PES1P1 AC015631.1 ELF2 NDUFC1 NAA15 ENSG00000145391 AC112236.2 SCOC ENSG00000196951 GYPE GYPB GYPA ENSG00000289314
RN7SKP235 OTUD4 ENSG00000151611 SLC10A7 LINC02507 ENSG00000250357 SNORD73A PPID ENSG00000249425 NAF1 SCGB1D5P PALLD AC080188.1 ENSG00000289520 LOC112268472 TRAPPC11 RWDD4 ENSG00000287349 CENPU CLPTM1L ENSG00000286388 LOC124901165 AC116361.1 AC091965.4 LINC02226
MIR4458HG AC091965.1 LOC100419318 ENSG00000244361 ENSG00000250662 LINC02218 ENSG00000249557 LINC02241 PURPL ENSG00000248878 C1QTNF3-AMACR MIR580 AC008964.1 RPL37 ZBTB35 ENSG00000188850 PAIP1 ENSG00000249338 ENSG00000249069 SNX18 SLC38A9 ENSG00000276945 KIF2A IPO11 LOC105379003
MAST4 AC093523.1 H2BL1P LINC01332 RNU7-175P POC5 TENT2 LOC124901020 MEF2C-AS1 LINC01339 LYSMD3 RNU4-90P MIR583 ENSG00000251026 TRIM36 FEM1C FABP5P6 RNU4-69P LINC02240 LOC105379158 ENSG00000250602 RNU6-752P SLC12A2-DT LYRM7 ENSG00000234758
MEIKIN ENSG00000250409 RNU6-757P AC002428.1 CTB-1I21.1 ENSG00000287067 FAM13B VTRNA1-3 NDFIP1 CSNK1A1 MIR378A CSF1R RBM22 MIR1303 TTC1 ENSG00000223908 ENSG00000224012 RPL7P20 LINC01366 ENSG00000288615 ENSG00000253445 ENSG00000289170 ATP6V0E1 ENSG00000253959 ENSG00000250801
RNF44 GMCL2 ENSG00000274813 AC136628.1 RNF130 MAPK9 MAPK9-DT AL031963.1 LINC02525 ECI2-DT RNA5SP202 ENSG00000288860 SNRNP48 GCNT2 ERVFRD-1 MCUR1 JARID2 JARID2-AS1 ENSG00000232947 DEK KIAA0319 TRIM38 H1-2 H2BC5 H1-4
ENSG00000289117 ENSG00000291338 H4C5 H1-3 H2BC10 ENSG00000290789 ABT1 LINC00240 ENSG00000287966 MIR3143 ZNF391 AL021918.3 RNU6-471P H4C12 H2BC16P H2AC16 ZKSCAN8 LINC00533 RPS17P1 ENSG00000289203 MRPS18B PPP1R10 FKBPL AGPAT1 PFDN6
WDR46 MIR6834 ZNF76 MIR3925 AL122034.1 TMEM217 TMEM217B DAAM2-AS1 OARD1 ENSG00000218809 BYSL MED20 ENSG00000288721 TBCC RPL7L1 PEX39 DNPH1 TJAP1 ENSG00000272442 ADGRF4 EFHC1 PAQR8 SREK1IP1P2 GCM1 KLHL31
RNU6-1023P ENSG00000226803 ENSG00000227706 AL713998.4 AL593844.1 LMBRD1 ENSG00000237643 HORMAD1P1 EEF1A1 SH3BGRL2 TTK LINC02542 RN7SL643P ZNF292 LOC124901355 C6orf163 ENSG00000280277 ENSG00000289931 MAP3K7 ENSG00000219387 MANEA MANEA-DT UFL1 ENSG00000233797 PREP
ENSG00000286084 Z95118.2 SMPD2 PPIL6 SLC60A2 SLC60A2-DT TRAF3IP2 LOC100287430 ENSG00000234117 ENSG00000282218 ENSG00000220139 ECHDC1 LOC100287856 LOC100421775 RPS12 SLC18B1 AL355881.1 AL596188.1 LOC124900217 LOC102723690 ENSG00000234147 UTRN ENSG00000288551 SHPRH ENSG00000289851
STXBP5-AS1 NUP43 ENSG00000205625 AL355297.2 MIR4466 ENSG00000213076 AL078604.4 LOC112267969 AL139393.2 AGPAT4 PACRG PRKN AL627443.1 LOC124901524 DACT2 AL109924.4 AL354892.2 CHLSN INTS1 TTYH3 RN7SKP130 CARD11 CCZ1 USP42 RAC1
DAGLB OR7E59P ENSG00000244167 ICA1 ENSG00000229970 ENSG00000244239 AC007128.2 NXPH1 C7orf78 ANKMY2 BZW2 AC073333.1 MACC1 ENSG00000285592 RN7SL542P SP4 CDCA7L RPS2P32 LINC03007 CPVL-AS1 ADCYAP1R1 ENSG00000233854 ENSG00000188185 HECW1-IT1 UBE2D4
GCK SNHG15 LOC124901656 ENSG00000277544 ENSG00000272693 LINC03006 CRCP AC027644.3 ENSG00000289177 GTF2IRD1P1 ENSG00000230295 MTCO2P25 TYW1B PMS2P7 STAG3L3 GTF2IP4 GTF2IRD2P1 ABHD11 GTF2I-AS1 ENSG00000277072 ENSG00000289346 ENSG00000290833 GTF2IP1 PMS2P3 LINC03009
SRI-AS1 ENSG00000228928 ENSG00000105793 ENSG00000280440 PTTG1IP2 GNGT1 DYNC1I1 SNRPCP9 OR7E7P BRI3 KPNA7 CYP3A137P MCM7 AP4M1 MBLAC1 AC073842.2 STAG3L5P ENSG00000290682 TFR2 ACHE MUC17 TRIM56 ENSG00000278683 SH2B2 FBXL13
NFE4 PMPCB ENSG00000288914 ENSG00000289360 AC005050.3 SLC26A4 ENSG00000226965 LRRN3 GPR85 MET LINC02476 TSPAN33 ENSG00000229858 H4P1 LOC100133252 MKLN1 MKLN1-AS TMEM140 RNU6-1272P KIAA1549 LUC7L2 RNU6-911P PRSS3P1 PRSS2 ENSG00000290816
RNY1 GHET1 ENSG00000288997 GIMAP8 RNF32-DT DNAJB6 AC245164.2 LINC03021 ENSG00000291048 ENSG00000254091 AF131215.2 OR7E158P OR7E161P DLC1 NUDT18 BIN3 ENTPD4 ENSG00000253670 TRIM35 PTK2B PBK LOC100130612 PNOC AC021678.2 ENSG00000254086
LINC02209 SARAF AC044849.1 RPL10AP3 RAB11FIP1 ENSG00000254067 AC087518.1 SIRLNT LOC105379388 ASNSP1 ENSG00000290028 UBE2V2 LOC124902078 AC064807.4 MRPL15 RPS20 SNORD54 ENSG00000253603 LINC00968 AC091173.1 YTHDF3 MTFR1 ENSG00000245910 ENSG00000287230 AC087627.1
ENSG00000254181 ENSG00000289242 LRRCC1 RBIS CA1 IARS2P1 TMEM67 AC084346.1 RPL6P23 AC012339.1 UQCRB UQCRB-AS1 LAPTM4B ENSG00000229625 RNF19A AP003472.2 RNU4-83P ZNF706 NACA4P RRM2B ENSG00000246263 UBR5 MTCO2P4 AC025370.2 DCSTAMP
ZFPM2 ENSG00000251003 ANGPT1 PKHD1L1 EIF3H UTP23 MED30 MTBP MRPL13 DERL1 LOC124902101 ATAD2 ENSG00000253111 PVT1 MIR1204 MIR1205 AC100822.1 ENSG00000229140 LOC124902027 EFR3A MIR7848 SLC45A4 LINC01300 TOP1MT EEF1D
TIGD5 PUF60 ENSG00000287222 PPP1R16A DOCK8 DOCK8-AS1 AL158832.1 KANK1 SPATA6L CDC37L1 CDC37L1-DT ECM1P1 ACTG1P14 LOC105375971 AL137017.1 CCDC171 AL158206.1 FOCAD RNA5SP280 AL163192.1 APTX AL356489.2 LOC730098 AL162231.2 ENSG00000261215
SPATA31G1 ENSG00000215283 ZBTB5 BMS1P14 CNTNAP3B LOC105379444 KLF9 TRPM6 IDNK HNRNPK RMI1 UBE2V1P10 LINC02893 ENSG00000288968 LINC03062 AL162585.1 ZNF169 ENSG00000232063 AL161729.2 ZNF510 TRMO AL499604.1 ZNF189 MRPL50 PGAP4
ENSG00000235901 NIPSNAP3B RAD23B RPL31P43 LOC100288416 ACTL7A DNAJC25 DNAJC25-GNG10 LRRC37A5P RNF183 TRIM32 ASTN2 TRAF1 RC3H2 ZBTB43 SNORA65 NIBAN2 STXBP1 FPGS ENG ST6GALNAC6 DPM2 LOC124902280 CIZ1 SET
PHYHD1 NUP188 DOLK RPL19P15 ENSG00000289000 ENSG00000196205 MED22 RPL7A ENSG00000148362 MAN1B1 MAN1B1-DT ENSG00000225574 MOSPD2 FANCB CTPS2 PPEF1-AS1 PDHA1 BCLAF3 BX088723.1 SAT1-DT RPL9P7 POLA1 ENSG00000233403 NR0B1 ENSG00000226781
CASK DUSP21 ENSG00000235587 ENSG00000288759 RN7SL785P AC115618.2 ENSG00000279528 PHF8 ALAS2 FAAH2 AL034397.2 LOC100288853 RNA5SP507 TEX11 SNX12 NONO ENSG00000277577 ENSG00000291306 ENSG00000278039 MAGT1 P2RY10BP BRWD3 LOC124905202 RNU6-587P BEX2
Z69733.1 TSC22D3 ACSL4 ENSG00000289365 RNU1-57P LONRF3 STEEP1 GLUD2 IGSF1 LOC124905218 MMGT1 SLC9A6 RNU6-320P ARHGEF6 VMA21 AF274853.1 LOC105373373 SLC6A8 FLNA SNORA70 SLC10A3 VBP1 TMLHE ENSG00000235857
